# T-helper 1 type immune response (GO:0042088)

Organism: Rattus norvegicus
Source: miEAA, GO Annotations indirect mature

microRNAs (6):
rno-miR-146a-5p rno-miR-150-5p rno-miR-203a-3p rno-miR-29a-3p rno-miR-29b-3p rno-miR-351-3p
